Organism: Escherichia coli K-12
Source: Gene Ontology annotations
Aspect: biological process
Evidence codes: IBA biological aspect of ancestor; IDA direct assay; IEA electronic annotation; IGI genetic interaction; IMP mutant phenotype; NAS non-traceable author statement

Genes annotated directly (19):
- pyrF (orotidine-5'-phosphate decarboxylase): acts upstream of or within, IDA PMID:6355062
- rihA (pyrimidine-specific ribonucleoside hydrolase RihA): involved in, IEA
- nrdE (ribonucleoside-diphosphate reductase 2 subunit alpha): acts upstream of or within, IGI with nrdA, nrdB PMID:7809142
- cdd (cytidine/deoxycytidine deaminase): acts upstream of or within, IDA PMID:4944311; IDA PMID:4944312
- cmk (cytidylate kinase): involved in, IDA PMID:8576266; IBA
- nrdB (ribonucleoside-diphosphate reductase 1 subunit beta): acts upstream of or within, IDA PMID:4902211
- apaH (diadenosine tetraphosphatase): involved in, IMP PMID:2995325
- nrdG (anaerobic ribonucleoside-triphosphate reductase activating protein): acts upstream of or within, IMP PMID:8954104 | involved in, NAS PMID:8954104; IBA
- dgt (dGTP triphosphohydrolase): acts upstream of or within, IDA PMID:2826481
- deoC (deoxyribose-phosphate aldolase): acts upstream of or within, IMP PMID:5340684
- purA (adenylosuccinate synthetase): acts upstream of or within, IDA PMID:3038024
- tmk (Tmk): acts upstream of or within, IDA PMID:8631667
- nrdA (ribonucleoside-diphosphate reductase 1 subunit alpha): acts upstream of or within, IDA PMID:13973714
- xapA (xanthosine phosphorylase): acts upstream of or within, IMP PMID:7559336
- relA (GDP/GTP pyrophosphokinase): acts upstream of or within, IDA PMID:12419222 | involved in, IEA
- dcd (dCTP deaminase): acts upstream of or within, IMP PMID:23218950; IMP PMID:5541540 | involved in, IBA
- nrdD (anaerobic ribonucleoside-triphosphate reductase): involved in, IMP PMID:8954104; NAS PMID:8954104
- spoT (bifunctional (p)ppGpp synthase/hydrolase SpoT): acts upstream of or within, IMP PMID:319345 | involved in, IEA
- gpp (guanosine-5'-triphosphate,3'-diphosphate phosphatase): acts upstream of or within, IMP PMID:372753 | involved in, IBA

Complexes and other annotated entities (2):
- nrdD class III anaerobic ribonucleotide reductase complex: involved in, IMP PMID:8954104
- nrdDG class III anaerobic ribonucleotide reductase activation complex: involved in, NAS PMID:8954104

Further genes annotated to more specific terms (4):
- add (adenosine deaminase)
- adk (adenylate kinase)
- deoD (purine nucleoside phosphorylase)
- guaC (GMP reductase)

GO term: nucleobase-containing small molecule interconversion
The chemical reactions and pathways by which a nucleobase, nucleoside or nucleotide small molecule is synthesized from another nucleobase, nucleoside or nucleotide small molecule.
Identifier: GO:0015949
Parent terms: is a nucleobase-containing small molecule metabolic process
Child terms with annotated genes: purine nucleotide interconversion (3); purine nucleoside interconversion (1)
